Liposarcoma, Pleomorphic
Homo sapiens, DisGeNET, all sources

UMLS: C0205825
Class: Neoplastic Process

Score 0.3 or more (4):
- CDK4 (cyclin dependent kinase 4)
- NF1 (neurofibromin 1)
- FASN (fatty acid synthase)
- YEATS4 (YEATS domain containing 4)

Score below 0.1, mostly text-mined (29):
MDM2, PDGFRA, DDIT3, TP53, PLIN2, CD6, CDKN2A, CPM, DES, FUS, KIT, LEPR, MSH2, MYC, NNAT, ABCB1, PIK3CA, PLIN1, S100A9, TERT, CDK2AP2, SUB1, RPP14, CBX3, FOXP1,
LAMTOR2, SF3B6, MXLPO, H3P8
